GO term: cobalt ion binding
Species: Xenopus laevis
Database: Gene Ontology annotations
Description: Binding to a cobalt ion (Co2+).
Identifier: GO:0050897
Synonyms: Co ion binding; cobalt binding
Parent terms: is a transition metal ion binding
Aspect: molecular function
Evidence codes: IDA direct assay; IEA electronic annotation

Genes annotated directly (2):
- nudt16.L (nudix hydrolase 16 L homeolog): enables, IDA PMID:17567574
- XB5950266.L (allantoinase, mitochondrial-like L homeolog): enables, IEA
